Organism: Homo sapiens
Source: Enrichr library lncHUB lncRNA Co-Expression
Set type: genes whose expression correlates most with the named gene across public RNA-seq samples
Resource: https://amp.pharm.mssm.edu/lnchub/

Genes (100):
ACAD11, ACMSD, AGBL3, ALPK2, ANGPTL4, ANKRD33B, ANXA4, ARHGEF28, ARSB, ARSL, ASPA, AVPR1B, BCO1, BHMT2, BICC1, BIRC3, BIVM, BKGD, CCDC198, CDH6, CDK18, CLCN5, CLRN3, CLTRN, CMBL,
CNDP2, CRYZ, CUBN, CYREN, DAB2, DNAJC22, EGLN3, EHHADH, ENPEP, ENPP3, FAM149A, FBXO17, FCAMR, FLT1, GAL3ST1, GALNT14, GGT1, GIPC2, GLRX, HAVCR1, HNF1B, HPCAL1, HSD3B7, INSR, LRP2,
MAP3K14, MAP3K7CL, NAT8, NCEH1, NNMT, NPHP3-ACAD11, NR1H4, OR2I1, OR4D2, PDZK1, PDZK1IP1, PIK3AP1, PKHD1, PLIN2, PREPL, PTER, RAB11FIP5, RBP5, SEC14L6, SLC16A12, SLC16A4, SLC17A3, SLC22A11, SLC22A2, SLC22A5,
SLC23A1, SLC28A1, SLC37A4, SLC3A1, SLC47A1, SLC5A9, SLC6A13, SLCO4C1, SMIM32, SNX29, TAL2, TCN2, TINAG, TLR3, TM4SF18, TMEM140, TMEM176B, TMEM37, TNFAIP6, TNIP1, TRABD2B, TRIM10, UGT2A3, USH1C, VCAM1

Gene set: LINC02558
